positive regulation of keratinocyte migration (GO:0051549)
Homo sapiens, miEAA, GO Annotations indirect mature

microRNAs (256):
hsa-let-7a-5p hsa-let-7c-5p hsa-let-7e-5p hsa-miR-1-3p hsa-miR-100-5p hsa-miR-101-3p hsa-miR-103a-3p hsa-miR-105-5p hsa-miR-106b-5p hsa-miR-1180-5p hsa-miR-1183 hsa-miR-1228-3p hsa-miR-1238-3p hsa-miR-1245b-3p hsa-miR-1252-3p hsa-miR-125a-5p hsa-miR-126-3p hsa-miR-126-5p hsa-miR-128-3p hsa-miR-1283 hsa-miR-1305 hsa-miR-132-3p hsa-miR-1323 hsa-miR-133a-5p hsa-miR-133b
hsa-miR-140-5p hsa-miR-141-3p hsa-miR-141-5p hsa-miR-143-3p hsa-miR-144-3p hsa-miR-145-5p hsa-miR-155-5p hsa-miR-15a-5p hsa-miR-15b-5p hsa-miR-16-5p hsa-miR-17-5p hsa-miR-181a-5p hsa-miR-181b-5p hsa-miR-181c-5p hsa-miR-181d-5p hsa-miR-183-3p hsa-miR-186-3p hsa-miR-18a-5p hsa-miR-18b-5p hsa-miR-1914-5p hsa-miR-1915-5p hsa-miR-192-3p hsa-miR-193a-5p hsa-miR-196b-5p hsa-miR-199a-3p
hsa-miR-203a-5p hsa-miR-204-5p hsa-miR-20a-5p hsa-miR-20b-5p hsa-miR-21-5p hsa-miR-211-5p hsa-miR-2110 hsa-miR-2115-5p hsa-miR-216a-5p hsa-miR-216b-5p hsa-miR-218-5p hsa-miR-219a-2-3p hsa-miR-219b-3p hsa-miR-224-5p hsa-miR-2276-5p hsa-miR-2355-3p hsa-miR-23a-3p hsa-miR-26b-5p hsa-miR-297 hsa-miR-29b-1-5p hsa-miR-29b-3p hsa-miR-302a-3p hsa-miR-302a-5p hsa-miR-302b-3p hsa-miR-302c-3p
hsa-miR-302c-5p hsa-miR-302d-3p hsa-miR-302e hsa-miR-3074-5p hsa-miR-30a-3p hsa-miR-30a-5p hsa-miR-30b-5p hsa-miR-30c-5p hsa-miR-30d-3p hsa-miR-30d-5p hsa-miR-30e-3p hsa-miR-30e-5p hsa-miR-31-3p hsa-miR-31-5p hsa-miR-3140-3p hsa-miR-3156-5p hsa-miR-3171 hsa-miR-3179 hsa-miR-3182 hsa-miR-3185 hsa-miR-3188 hsa-miR-320a-3p hsa-miR-329-3p hsa-miR-335-3p hsa-miR-335-5p
hsa-miR-338-3p hsa-miR-33a-5p hsa-miR-34a-5p hsa-miR-3615 hsa-miR-3616-3p hsa-miR-362-3p hsa-miR-3646 hsa-miR-3655 hsa-miR-3658 hsa-miR-3662 hsa-miR-3671 hsa-miR-3688-5p hsa-miR-370-3p hsa-miR-372-3p hsa-miR-373-3p hsa-miR-376c-3p hsa-miR-377-5p hsa-miR-378a-5p hsa-miR-3925-3p hsa-miR-3940-5p hsa-miR-3941 hsa-miR-3942-3p hsa-miR-3977 hsa-miR-4258 hsa-miR-4262
hsa-miR-4271 hsa-miR-4289 hsa-miR-4307 hsa-miR-432-3p hsa-miR-4421 hsa-miR-4423-3p hsa-miR-4436b-3p hsa-miR-4452 hsa-miR-4469 hsa-miR-4477a hsa-miR-448 hsa-miR-4480 hsa-miR-4495 hsa-miR-4496 hsa-miR-4501 hsa-miR-4507 hsa-miR-451a hsa-miR-451b hsa-miR-452-3p hsa-miR-4520-5p hsa-miR-455-3p hsa-miR-4632-5p hsa-miR-4643 hsa-miR-4650-5p hsa-miR-466
hsa-miR-4663 hsa-miR-4666a-5p hsa-miR-4668-5p hsa-miR-4670-3p hsa-miR-4672 hsa-miR-4691-5p hsa-miR-4705 hsa-miR-4725-3p hsa-miR-4725-5p hsa-miR-4727-5p hsa-miR-4729 hsa-miR-4735-3p hsa-miR-4762-5p hsa-miR-4764-5p hsa-miR-4768-5p hsa-miR-4769-3p hsa-miR-4773 hsa-miR-4789-3p hsa-miR-4799-5p hsa-miR-486-5p hsa-miR-488-3p hsa-miR-491-5p hsa-miR-496 hsa-miR-497-5p hsa-miR-502-5p
hsa-miR-5093 hsa-miR-5100 hsa-miR-511-5p hsa-miR-513c-5p hsa-miR-514b-5p hsa-miR-516a-3p hsa-miR-516b-3p hsa-miR-5193 hsa-miR-5195-3p hsa-miR-519d-3p hsa-miR-520a-3p hsa-miR-520b-3p hsa-miR-520c-3p hsa-miR-520d-3p hsa-miR-520e-3p hsa-miR-524-5p hsa-miR-543 hsa-miR-548as-3p hsa-miR-548g-3p hsa-miR-548o-3p hsa-miR-567 hsa-miR-5687 hsa-miR-5689 hsa-miR-5699-3p hsa-miR-583
hsa-miR-589-3p hsa-miR-603 hsa-miR-607 hsa-miR-627-3p hsa-miR-633 hsa-miR-642a-5p hsa-miR-664a-3p hsa-miR-670-3p hsa-miR-6717-5p hsa-miR-6721-5p hsa-miR-6735-5p hsa-miR-6748-3p hsa-miR-6749-3p hsa-miR-676-3p hsa-miR-6780b-5p hsa-miR-6783-5p hsa-miR-6791-3p hsa-miR-6792-3p hsa-miR-6796-3p hsa-miR-6814-5p hsa-miR-6817-5p hsa-miR-6826-5p hsa-miR-6829-3p hsa-miR-6830-3p hsa-miR-6833-3p
hsa-miR-6841-3p hsa-miR-6864-5p hsa-miR-6873-3p hsa-miR-6879-5p hsa-miR-6892-3p hsa-miR-6893-3p hsa-miR-7-1-3p hsa-miR-7-2-3p hsa-miR-7114-3p hsa-miR-7152-5p hsa-miR-7160-5p hsa-miR-7162-5p hsa-miR-744-5p hsa-miR-7515 hsa-miR-7705 hsa-miR-7843-5p hsa-miR-7853-5p hsa-miR-7854-3p hsa-miR-8053 hsa-miR-8060 hsa-miR-8069 hsa-miR-8077 hsa-miR-8485 hsa-miR-892b hsa-miR-9-3p
hsa-miR-9-5p hsa-miR-92a-1-5p hsa-miR-93-5p hsa-miR-942-3p hsa-miR-99a-5p hsa-miR-99b-5p
